Gene list: G86795LJ
Species: Homo sapiens
Database: Enrichr library GlyGen Glycosylated Proteins 2022
Set type: proteins carrying a glycan
Resource: https://www.glygen.org/

Genes (90):
- GGT1 (gamma-glutamyltransferase 1)
- IFNAR1 (interferon alpha and beta receptor subunit 1)
- CLU (clusterin)
- MRC1 (mannose receptor C-type 1)
- DSG2 (desmoglein 2)
- LNPEP (leucyl and cystinyl aminopeptidase)
- FCGBP (Fc gamma binding protein)
- CD36 (CD36 molecule (CD36 blood group))
- ADAMDEC1 (ADAM like decysin 1)
- LUM (lumican)
- BCHE (butyrylcholinesterase)
- ITIH4 (inter-alpha-trypsin inhibitor heavy chain 4)
- ERAP2 (endoplasmic reticulum aminopeptidase 2)
- LAMP2 (lysosome associated membrane protein 2)
- BTN1A1 (butyrophilin subfamily 1 member A1)
- HSPG2 (heparan sulfate proteoglycan 2)
- AZGP1 (alpha-2-glycoprotein 1, zinc-binding)
- LAMP1 (lysosome associated membrane protein 1)
- PSAP (prosaposin)
- CSN1S1 (casein alpha s1)
- ENPP1 (ectonucleotide pyrophosphatase/phosphodiesterase 1)
- PTK7 (protein tyrosine kinase 7 (inactive))
- SCARB2 (scavenger receptor class B member 2)
- C4BPB (complement component 4 binding protein beta)
- FAM20C (FAM20C golgi associated secretory pathway kinase)
- LTF (lactotransferrin)
- CNTN4 (contactin 4)
- ADAM17 (ADAM metallopeptidase domain 17)
- ECE1 (endothelin converting enzyme 1)
- PECAM1 (platelet and endothelial cell adhesion molecule 1)
- LAMC1 (laminin subunit gamma 1)
- ORM2 (orosomucoid 2)
- PTGDS (prostaglandin D2 synthase)
- HP (haptoglobin)
- ENTPD2 (ectonucleoside triphosphate diphosphohydrolase 2)
- LPL (lipoprotein lipase)
- CD59 (CD59 molecule (CD59 blood group))
- CD276 (CD276 molecule)
- CSF1R (colony stimulating factor 1 receptor)
- LYVE1 (lymphatic vessel endothelial hyaluronan receptor 1)
- PIP (prolactin induced protein)
- CA6 (carbonic anhydrase 6)
- BPIFB1 (BPI fold containing family B member 1)
- VTN (vitronectin)
- TNFRSF11B (TNF receptor superfamily member 11b)
- SELL (selectin L)
- PTPRC (protein tyrosine phosphatase receptor type C)
- CHRDL2 (chordin like 2)
- PIGR (polymeric immunoglobulin receptor)
- SERPING1 (serpin family G member 1)
- TXNDC15 (thioredoxin domain containing 15)
- ORM1 (orosomucoid 1)
- MGAM (maltase-glucoamylase)
- SERPINA3 (serpin family A member 3)
- ART4 (ADP-ribosyltransferase 4 (inactive) (Dombrock blood group))
- FETUB (fetuin B)
- SERPINA1 (serpin family A member 1)
- KNG1 (kininogen 1)
- FOLR1 (folate receptor alpha)
- SCG3 (secretogranin III)
- FGFR4 (fibroblast growth factor receptor 4)
- HPX (hemopexin)
- APOD (apolipoprotein D)
- SLC3A2 (solute carrier family 3 member 2)
- ANPEP (alanyl aminopeptidase, membrane)
- CETP (cholesteryl ester transfer protein)
- FMOD (fibromodulin)
- LAMA2 (laminin subunit alpha 2)
- CR1 (complement C3b/C4b receptor 1 (Knops blood group))
- HEG1 (heart development protein with EGF like domains 1)
- CDH2 (cadherin 2)
- AHSG (alpha 2-HS glycoprotein)
- ASPN (asporin)
- ST3GAL6 (ST3 beta-galactoside alpha-2,3-sialyltransferase 6)
- ENPEP (glutamyl aminopeptidase)
- TIMP1 (TIMP metallopeptidase inhibitor 1)
- ADGRF5 (adhesion G protein-coupled receptor F5)
- GGTLC2 (gamma-glutamyltransferase light chain 2)
- ALCAM (activated leukocyte cell adhesion molecule)
- LGALS3BP (galectin 3 binding protein)
- BGN (biglycan)
- GGTLC1 (gamma-glutamyltransferase light chain 1)
- CACNA2D1 (calcium voltage-gated channel auxiliary subunit alpha2delta 1)
- DCN (decorin)
- TNFSF13 (TNF superfamily member 13)
- DBH (dopamine beta-hydroxylase)
- ITGAL (integrin subunit alpha L)
- PTGFRN (prostaglandin F2 receptor inhibitor)
- B3GNT2 (UDP-GlcNAc:betaGal beta-1,3-N-acetylglucosaminyltransferase 2)
- CP (ceruloplasmin)
